Organism: Danio rerio
Source: FishEnrichr library GO Biological Process GeneRIF Predicted zscore
Set type: genes predicted for the term from their co-expression with genes already linked to it

Genes (90):
rax, ror2, wdr18, mych, boc, ssrp1a, dkc1, mapk14a, cdk1, vrtn, fbl, elavl1a, prps1a, fzd7a, dld, vsx1, nipblb, dlx1a, sae1, hes6, gpc4, leo1, dlx2a, ewsr1a, fezf2,
tor1, ccnd1, amotl2a, ddx39ab, dhfr, otx2b, sox19a, prickle1b, tfap2a, sox11a, ttk, slc43a1a, prim1, snai1a, stm, sp5l, sox11b, asb11, id1, selenoh, etv4, ncaph, tbx16, sox5, hey1,
lbr, gar1, sox3, carm1, pou5f3, isl2a, nusap1, cdkn1ca, wnt5b, pcdh18b, meis3, yap1, ddx27, ephb4b, hcfc1a, rac1a, ybx1, dvl2, igf2bp1, smarca4a, eif4ebp3l, nog1, smo, dcaf7, wnt11,
ezh2, pcna, znf703, cxcr4a, six3b, pbx4, hdac1, hoxd4a, snu13b, apela, cdx4, vox, tp53, ajuba, ryk

Set: midbrain-hindbrain boundary morphogenesis (GO:0021555)
